Organism: Homo sapiens
Source: DisGeNET, all sources
Class: Disease or Syndrome

Score 0.1 to 0.3 (4):
- PTPN11 (protein tyrosine phosphatase non-receptor type 11)
- IVNS1ABP (influenza virus NS1A binding protein)
- ERVK-6 (endogenous retrovirus group K member 6, envelope)
- ERVK-32 (endogenous retrovirus group K member 32, envelope)

Score below 0.1, mostly text-mined (160):
PLAAT4, IFNA1, IFNA13, OAS1, RIGI, ERVW-1, ROBO3, ERVK-20, CCR5, HLA-A, IFNB1, IRF3, IRF7, CCL5, SARS2, MAVS, ACTB, CASP3, CASP8, CD40LG, CSF2, HLA-B, IFIT2, IL1B, KRAS,
RAF1, RNASEL, BRD2, SARS1, TLR3, RETREG1, SMOC1, IFIH1, RSAD2, ABO, AIF1, AKT1, AXL, CASP9, CD14, CD48, CDKN2A, CCR7, CSF1R, DDX3X, ELF4, GAD2, GBA1, GBA1LP, GLS,
HLA-DOA, HLA-DRB1, HNRNPD, HPR, AGFG1, IFNA2, IFNAR1, IFNG, IL1A, IL1RN, IL2, IL10, IL17A, IRF5, ITGAM, ITGAX, KIR2DS1, KIR3DL2, LAMC2, LSAMP, LY6E, CD180, CAPRIN1, MBL2, MICB,
MIF, MMP9, MX1, PAH, PIK3CA, PIK3CB, PIK3CD, PIK3CG, PLA2G1B, PSMD10, PTX3, PZP, RB1, SCT, CCL2, CCL3, SNCA, SPP1, STAT1, STAT5A, STAT5B, SYP, TIA1, TNF, TNFRSF1A,
TTC4, VCP, XBP1, YWHAZ, DNALI1, NR4A3, LZTR1, VAMP8, RIPK1, SOCS3, SLC16A4, SLC16A3, LRRFIP1, PIWIL1, GSTO1, ATG5, GOSR1, DCAF1, RBM8A, BCL2L10, BCAP31, TRAIP, IFITM3, KLRA1P, SDS,
RIPK3, PNKP, ATF6, SETX, LAMP3, TMED5, PLCE1, CPVL, DDX56, FBXW7, PELI1, GBA3, CBLL1, ZBP1, RPAIN, PYM1, HAVCR2, FRMD7, SLFN11, PIK3IP1, TNFRSF13C, TRIM6, RBM45, DOCK11, PIWIL4,
PLB1, IL27, IFNL1, COL6A4P1, VHLL, MIR125A, CCR2, MIR449C, ERVK-18, H3P24

Disease: West Nile viral infection
UMLS: C1096184
